Relations of Homo sapiens MAS1 in curated interaction databases, through Pathway Commons

MAS1 interacts with ABCD1 (IntAct/BioGRID) [PMID 28514442, 33961781]; ABHD17B (IntAct/BioGRID) [PMID 28514442, 33961781]; ABHD3 (IntAct/BioGRID) [PMID 28514442, 33961781]; ACAD10 (IntAct/BioGRID) [PMID 28514442, 33961781]; ACTA2 (IntAct/BioGRID) [PMID 28514442, 33961781]; ACVR2B (IntAct/BioGRID) [PMID 28514442]; AGT (HPRD) [PMID 12829792]; ARL10 (IntAct/BioGRID) [PMID 28514442, 33961781]; ARL8B (IntAct/BioGRID) [PMID 28514442]; ARRB2 (BioGRID) [PMID 33961781]; ASPRV1 (IntAct/BioGRID) [PMID 28514442]; ATAD1 (IntAct/BioGRID) [PMID 28514442, 33961781]; ATL2 (IntAct/BioGRID) [PMID 28514442, 33961781]; ATL3 (IntAct/BioGRID) [PMID 28514442, 33961781]; ATM (IntAct/BioGRID) [PMID 28514442]; ATP13A3 (IntAct/BioGRID) [PMID 28514442, 33961781]; ATP6V1H (IntAct/BioGRID) [PMID 28514442, 33961781]; BMPR1A (IntAct/BioGRID) [PMID 28514442, 33961781]; BRAT1 (BioGRID) [PMID 33961781]; BTAF1 (IntAct/BioGRID) [PMID 28514442, 33961781]; CASK (IntAct) [PMID 26617989]; CELA2A (BioGRID) [PMID 33961781]; COQ5 (BioGRID) [PMID 33961781]; CRYAB (IntAct/BioGRID) [PMID 28514442, 33961781]; DENND6A (BioGRID) [PMID 33961781].
MAS1 interacts with DLG1 (IntAct) [PMID 26617989]; DNAAF5 (BioGRID) [PMID 33961781]; DNAJB4 (BioGRID) [PMID 33961781]; DSG4 (IntAct/BioGRID) [PMID 28514442, 33961781]; DUSP14 (IntAct/BioGRID) [PMID 28514442, 33961781]; EARS2 (IntAct/BioGRID) [PMID 28514442]; ECPAS (IntAct/BioGRID) [PMID 28514442]; EFHD1 (IntAct/BioGRID) [PMID 28514442, 33961781]; EGFR (BioGRID) [PMID 28065597]; EPHA2 (IntAct/BioGRID) [PMID 28514442]; ERBB2 (IntAct/BioGRID) [PMID 28514442]; EXOC6 (BioGRID) [PMID 33961781]; FAM241B (IntAct/BioGRID) [PMID 28514442]; FASTKD1 (IntAct/BioGRID) [PMID 28514442, 33961781]; FLT4 (IntAct/BioGRID) [PMID 28514442, 33961781]; GCN1 (IntAct/BioGRID) [PMID 28514442]; GPAT3 (BioGRID) [PMID 33961781]; GPR50 (IntAct/BioGRID) [PMID 28514442, 33961781]; GPR89A (BioGRID) [PMID 28514442]; GPR89B (IntAct/BioGRID) [PMID 28514442]; IDH2 (IntAct/BioGRID) [PMID 28514442]; INTS1 (BioGRID) [PMID 33961781]; INTS12 (IntAct/BioGRID) [PMID 28514442]; ITPRIP (IntAct/BioGRID) [PMID 28514442, 33961781]; JAK1 (IntAct/BioGRID) [PMID 28514442, 33961781].
MAS1 interacts with KIRREL1 (IntAct/BioGRID) [PMID 28514442]; METTL15 (IntAct/BioGRID) [PMID 28514442, 33961781]; MTX1 (IntAct/BioGRID) [PMID 28514442, 33961781]; NCAPD2 (IntAct/BioGRID) [PMID 28514442]; NCAPG (IntAct/BioGRID) [PMID 28514442, 33961781]; PDS5A (IntAct/BioGRID) [PMID 28514442, 33961781]; PDS5B (IntAct/BioGRID) [PMID 28514442, 33961781]; PKN3 (IntAct/BioGRID) [PMID 28514442, 33961781]; PKP3 (IntAct/BioGRID) [PMID 28514442, 33961781]; POTEF (IntAct/BioGRID) [PMID 28514442, 33961781]; PPP6R1 (IntAct) [PMID 26617989]; PRKDC (BioGRID) [PMID 33961781]; RAB3B (IntAct/BioGRID) [PMID 28514442, 33961781]; RELT (IntAct/BioGRID) [PMID 28514442, 33961781]; RETREG3 (IntAct/BioGRID) [PMID 28514442, 33961781]; RIF1 (BioGRID) [PMID 33961781]; SELENBP1 (IntAct/BioGRID) [PMID 28514442, 33961781]; SFXN5 (IntAct/BioGRID) [PMID 28514442, 33961781]; SGPP1 (IntAct/BioGRID) [PMID 28514442]; SLC30A5 (IntAct/BioGRID) [PMID 28514442, 33961781]; SLC35G2 (IntAct/BioGRID) [PMID 28514442, 33961781]; SLC4A7 (IntAct/BioGRID) [PMID 28514442]; SLC7A6 (IntAct/BioGRID) [PMID 28514442, 33961781]; SNTA1 (BioGRID) [PMID 15123239]; SPG7 (IntAct/BioGRID) [PMID 28514442, 33961781].
MAS1 interacts with SYNGR3 (BioGRID) [PMID 33961781]; TBRG4 (IntAct/BioGRID) [PMID 28514442]; TMEM11 (IntAct/BioGRID) [PMID 28514442, 33961781]; TRIM29 (BioGRID) [PMID 33961781]; TTK (IntAct/BioGRID) [PMID 28514442, 33961781]; TUBGCP2 (IntAct/BioGRID) [PMID 28514442, 33961781]; TUBGCP4 (BioGRID) [PMID 33961781]; TYK2 (IntAct/BioGRID) [PMID 28514442]; UFD1 (BioGRID) [PMID 33961781]; VMP1 (IntAct/BioGRID) [PMID 28514442, 33961781]; XPO7 (IntAct/BioGRID) [PMID 28514442, 33961781]; ZFPL1 (IntAct/BioGRID) [PMID 28514442, 33961781]; ZYX (IntAct/BioGRID) [PMID 28514442, 33961781].